Set: VCAP
Species: Homo sapiens
Database: Harmonizome dataset CCLE Cell Line Gene Mutation Profiles
Description: Human prostate cancer cell line. (BRENDA Tissue and Enzyme Source Ontology, BTO_0003215)
Set type: cell line
Association: gene-cell line associations by mutation of gene in cell line
Measurement: gene mutation by hybrid capture sequencing

Genes (67):
ACACA, ADAM17, ADAM28, ADAM29, ADGRG4, AFDN, AKAP12, AKAP9, ALPK2, ALPK3, BCL7A, CCDC170, CEP43, CHD1, CLTCL1, CREB3L2, CSNK1G3, DRD2, EP300, EPHA6, ETV1, FGFR3, FLI1, FN1, FZD1,
GPC3, GRIA3, GUCY2C, HNF1A, HSPA1B, ILK, LIF, MAML3, MAP3K1, MAP3K14, MAP4K4, MAPKAPK3, MSH3, MSH6, MUC1, NCAM1, NEDD8, NEK3, NPAT, NPR1, NR1H2, OBSCN, PAX3, PGGT1B, PRKDC,
RAB15, RAPGEF2, RBPJ, RGL4, RICTOR, RPS6KL1, STAR, TCF21, THBS3, TP53, TP63, TRPS1, TSSK4, TTN, VEGFC, WNK4, YAP1
